positive regulation of cardiac muscle contraction
Macaca mulatta, Gene Ontology annotations

Any process that increases the frequency, rate or extent of cardiac muscle contraction.

Identifier: GO:0060452
Parent terms: is a positive regulation of heart contraction; is a positive regulation of striated muscle contraction; is a regulation of cardiac muscle contraction
Regulates: positively regulates cardiac muscle contraction
Aspect: biological process
Evidence codes: IEA electronic annotation

Genes annotated directly: involved in, IEA (4):
ACE2, KCNQ1, NPPA, RGS2
